Organism: Homo sapiens
Source: Probes & Drugs

Targets (5):
- HDAC4 (histone deacetylase 4): biochemical pActivity 6.39; cellular pActivity 6.97
- HDAC5 (histone deacetylase 5): biochemical pActivity 6.64
- HDAC7 (histone deacetylase 7): biochemical pActivity 6.68
- HDAC9 (histone deacetylase 9): biochemical pActivity 6.54
- VHL (von Hippel-Lindau tumor suppressor): cellular pActivity 7.55

Compound: PD216388
